Organism: Mus musculus
Source: Enrichr library MGI Mammalian Phenotype 2017
Set type: genes associated with a phenotype

Genes (257):
Abca1, Abcg5, Acox1, Acvr2a, Adgrd1, Adrm1, Afp, Akr1a1, Ambp, Ar, Por, Arid5b, Arnt, Ash1l, Atf4, Atm, Atp7a, Atxn7, Bdnf, Bmal1, Bmpr1b, Brca2, Brwd1, Bsg, Bub1b,
Cacna2d2, Camk2g, Cbs, CCDC169-SOHLH2, Ccnd2, Cd9, Cdc20, Cdc25b, Cdk2, Cdk4, Cdkn1b, Cdkn1c, Cebpb, Cftr, Cga, Cks2, Clpp, Cpa2, Cpeb1, Creld2, Crtc1, CSHL1, Cwc27, Cyp11b1, Cyp19a1,
Cyp27b1, Dact1, DAZ2, Ddr2, Dhcr24, Dicer1, Dlgap5, Dmc1, Dnmt1, Dnmt3a, Dnmt3l, Dppa3, Dsg3, Dusp7, Eda, Efna5, Egr1, Elovl5, Emx1, Epha1, Ercc2, Esr1, Esr2, Etv5, Ewsr1,
Exo1, Eya1, Fads2, Fancc, Fancl, Fetub, Fga, Fgg, Figla, Fkbp4, Foxl2, Foxn1, Foxo3, Frmd5, Fshb, Fshr, Fzd1, Fzd4, Gabrb1, Gatm, Gdf9, Gga1, Ghr, Gja1, Gja4,
Gnrhr, Hbb, Herc2, Hk1, Hmga2, Hormad1, Hoxa10, Hoxa11, Hoxa13, Hr, Hsf1, Igf2r, Il11ra1, Il6st, Inha, Inhba, Insl3, Insl5, Irs2, Izumo1r, Jag2, Kdm1b, Kdm5b, Kif18a, Kiss1,
Kiss1r, Kit, Kitl, Kmt2c, Kpna6, Krt8, Lats1, Lbr, Lep, Lepr, Lfng, Lhb, Lhcgr, Lhx3, Lhx9, Lif, Lmx1a, Lpin1, Mad2l2, Marf1, Mcm8, Mcm9, Mcph1, Mei1, Meiob,
Mir9-3, Mitf, Mlh1, Mlh3, Mos, Mpz, Msh4, Msh5, Mta2, Nadsyn1, Nanos3, Nbn, Ncoa6, Ndc1, Nhlh2, Nlrp5, Nobox, Npc1, Npr2, Nr5a1, Nrip1, Ntf3, Ntf5, Oca2, Ooep,
Pabpc1l, Pabpn1l, Padi6, Patz1, Pax8, Pcyt1b, Pde3a, Pfkfb4, Ggt1, Pgr, Pkd1l2, Postn, Ppp1r13l, Prdm14, Prdm9, Prkra, Prl, Prl4a1, Prlr, Prop1, Psen1, Ptch1, Ptgs2, Ptpn6, Ptx3,
Rad21l, Rad50, Rad51c, Ranbp9, Rdx, Rec8, Rspo1, Samd4, Scarb1, SGO2, Sgpl1, Sh3pxd2b, Sharpin, Sirt1, Sod1, Spo11, Src, Sry, Stag3, Stk36, Sun1, Syce1, Syce2, Syce3, Sycp1,
Taf4b, Tbpl2, Tcf3, Terb1, Tex12, Tial1, Tmem248, Tmprss6, Tnfrsf17, Trim37, Trip13, Trp73, Tshb, Tshr, Ttpa, Ubb, Ube2a, Uhrf2, Usp14, Vangl2, Vdr, Vegfa, Vrk1, Vsx2, Wnt7a,
Wsb2, Ybx2, Zar1, Zeb1, Zfp36l2, Zp2, Zp3

Set: MP:0001926 female infertility
